glycerol kinase activity
Rattus norvegicus, Gene Ontology annotations

Catalysis of the reaction: ATP + glycerol = sn-glycerol 3-phosphate + ADP + 2 H+.

Identifier: GO:0004370
Parent terms: is a kinase activity; is a phosphotransferase activity, alcohol group as acceptor
Aspect: molecular function
Evidence codes: IBA biological aspect of ancestor; IEA electronic annotation; ISO sequence orthology; ISS sequence or structural similarity

Genes annotated directly (4):
- Gykl1 (glycerol kinase-like 1): enables, IEA; IBA
- Gk2 (glycerol kinase 2): enables, IEA
- Gk (glycerol kinase): enables, IEA; ISS; IBA; ISO
- Gk5 (glycerol kinase 5): enables, IEA; ISO
